microRNA set: AL021546.6
Species: Homo sapiens
Database: miEAA, NPInter mature

microRNAs (13):
- hsa-miR-302a-3p
- hsa-miR-302b-3p
- hsa-miR-302c-3p
- hsa-miR-302d-3p
- hsa-miR-302e
- hsa-miR-372-3p
- hsa-miR-373-3p
- hsa-miR-494-3p
- hsa-miR-520a-3p
- hsa-miR-520b-3p
- hsa-miR-520c-3p
- hsa-miR-520d-3p
- hsa-miR-520e-3p
